Set: H3K4me1_Brain Hippocampus Middle (part 1 of 2)
Species: Homo sapiens
Database: Harmonizome dataset Roadmap Epigenomics Histone Modification Site Profiles
Set type: histone modification site profile
Association: gene-histone modification site profile associations by modification of histone near gene in cell or tissue
Measurement: histone DNA-binding by ChIP-seq

Genes (4031):
ATF2, RPGRIP1L, ATP6V1C2, MCC, PCK2, ANKRD28, ERBB2, HAUS6, OR6C65, TRIM56, ZNF815P, TMEM33, MOXD1, STYK1, ZNF235, SPAG5, DRG1, MIR196B, HPDL, NKX2-6, ECRG4, GPS1, DCAF6, POGLUT3, MYO10,
ATOH1, NUBPL, ALK, PGM1, NAT9, SYT12, C1orf74, APOO, COXFA4L2, ZNF252P-AS1, SLC4A9, TES, ACHE, SGPP2, ITGBL1, CYP4F11, DSCC1, EIF5A2, KHNYN, USP46, MYO7A, GALNT12, MIR4659B, RPS5, ATP5MC2,
LY6E, ADARB2, TEX26, SLC5A8, EMC7, CREG2, PRR19, ALDH18A1, GABRA2, ELAVL3, ZNF7, HPGD, PAM, ERCC6, BRINP3, UAP1, NHEJ1, MZT1, MXRA7, NAA60, KHDRBS2, PDE1B, DLEU7, C3orf80, NRIP3,
C8orf44-SGK3, TTF2, H2AC8, CHLSN, SUGT1P1, POC1A, TSPAN16, TLE6, DKK1, CPXM1, ANKRD18B, MSRB3, OPA3, SLC29A2, C2CD4A, DCUN1D2, PTGER4, ELF3, MRPS12, TBXA2R, FBXW7, THG1L, WDR74, LOC644554, ADORA2B,
TAF6L, CPSF1, HDHD2, GNPNAT1, CD44, COL24A1, MTA3, SLC19A1, IWS1, ODR4, MIR4676, ZNF816-ZNF321P, BATF3, NHLRC1, HCG4, KCNJ5-AS1, CIMIP2C, NDNF, RPL27, ETNK2, DNPEP, PDCL3, SMAGP, THEM6, CNTN5,
SLC19A3, BANF1, PRSS54, NARF, SH2D4A, PCLAF, NPPC, DCPS, AGK, PSG10P, ZNF775, SNORA9, YAE1, IFT54, ZNF92, INTS14, MIR3944, CLCA4, E2F2, ABCB6, LPIN3, MEG3, MYOM1, MIR4792, KLF9,
PGCKA1, EFCAB7, TMUB2, ZFYVE16, STAU2, GPR88, HNRNPA1P10, ARHGEF26, ADGRA1, CCDC144BP, RPL18, PHF10, GPR68, SMYD4, TCF25, PHOSPHO2-KLHL23, CYTH1, RELL1, MIPEP, ZNF252P, CA3, RPPH1, LAMB2, AGGF1, TRMT1L,
HOXD13, INSRR, DPCD, WARS2, PCGF3, FAM81A, EID2, GALNT3, C12orf43, DNAH5, CPNE4, PRKCSH, NIBAN3, TMEM106C, S100PBP, SCAMP5, SLC17A5, TOPBP1, TLCD3A, NKIRAS1, GPC2, MIR4434, LIN7B, RFX4, EMC8,
CCNB2, RBIS, DPY19L3, MIR4513, TCF15, ACBD6, DYNLT5, ALOX5AP, ZNF503-AS1, ZNF527, SNORA71A, AAR2, GLOD4, IGF2, PPIE, GFI1B, ZNF674, TESK1, LOC100270746, CAPN15, NFATC2IP, PHACTR3, LOC392232, TIMM17B, ERICH3,
SVIL, SON, MST1, CAMTA2, C10orf105, MRPL12, FAF1, HAS2, KCNK17, STRADA, TPRG1L, ZNF804B, NLRP1, MMP16, SLC5A7, CPVL, OASL, MMAB, ABCG2, ZNF780B, PLOD3, LOC100268168, POLR2F, ZDHHC8BP, EFCAB6,
CFAP126, GLMN, REEP2, CEACAM1, MIR4783, RPP25L, VPS16, ERGIC3, RSL1D1, KIT, ERICH6B, PUS3, RNU11, GUSBP5, MIR4257, CENPP, HCN1, BROX, BHLHA9, TEX9, PRR29, NECAP1, GNMT, LINGO3, THAP12,
C18orf54, RTN4RL1, SHOX2, MAP4K1, NUDT4, MIR4804, TUBD1, INTS8, PEX7, EPB41L3, TCF24, NT5C3B, CAVIN2, LOC100126784, VIPAS39, HTRA3, DBT, RPS26, ZNF767P, SNX24, ANKMY1, GGN, TLR5, H2BC8, NCAPH,
NAALAD2, SIX6, PSMC4, MYCBPAP, MIR191, MTIF2, P3H4, CHRNB4, TMEM266, TOP2A, ATRNL1, ZFP64, SIRT3, DRAXIN, ZNF284, ZNF274, SLC25A40, MTHFD1L, DHRS7B, HMGA1P7, COL14A1, ATAD3A, MRPL30, MOCOS, HHIP,
CNPY1, LINC00619, GJB2, ZFYVE9, C11orf87, MYO15B, NXPH2, DHX30, PRMT5, LAMP1, DYRK3, HMCES, FARS2, NOA1, ENKUR, SNRNP40, PDZK1IP1, FLJ33534, ATP10A, MIR4715, PANK1, HAR1A, ARRDC1, ZNF260, PGM2L1,
PCNT, DCDC1, RASSF9, CNPY2, ELP4, POLR3K, NGDN, RIBC2, ZCCHC17, PPP1R3G, DEPDC5, TAF1D, MAGI1, CCDC97, PCDHB1, FAHD2B, EXOC7, PUS10, BCAS3, PSME3IP1, ZWINT, H3C11, HMGN2, C8orf33, MYRIP,
FANCF, RAB39A, ADAM15, ACAD8, LMTK2, FGGY, RAP1GAP2, SEMA6D, FAM24B-CUZD1, PEX11A, PHKA2, GMEB1, GJC3, IGFBP4, ZNF561, ALG11, FBXO48, KDELR1, TMEM54, CIMAP1C, WNT9B, DYDC2, TIMM44, KMT5A, ISLR2,
TEAD2, LINC00469, CECR3, STAT2, WFDC3, NT5DC2, DEPDC1, ORC2, SNORA80A, TXLNB, ECHDC3, VDR, FAM229B, EEF1A2, MFAP4, TMC2, RPS6KL1, KLHL38, SMIM13, HSPB7, LOC401052, ANKRD31, ZNF10, ZMAT4, SDK2,
TARBP2, GNRHR2, TMED4, MMP2, LOC100128288, LMNTD2, FKBP1B, AVEN, NDUFAF6, CIB2, ZNF32, TM4SF18, MYBBP1A, MST1R, PTK7, RRAGC, CEP126, CMTM8, IFT140, SNUPN, LRRC61, ATAD5, ZNF204P, MIR3677, CACTIN-AS1,
IQGAP3, GPATCH4, NUDT16L2P, SNORD71, DKKL1, SNORA17A, GAS2L1, LPIN2, ZNF552, ROBO2, MIR4658, PLPPR5, DDX46, EIF6, VRK1, SSRP1, ADRB2, ZCCHC9, KIRREL2, SLCO2A1, FGF10, TRAPPC5, TOM1L1, CETN4P, RPRML,
SV2C, CCDC107, TFB1M, MAP1LC3C, GOLGA2, MIR2682, RAD51C, IQUB, HAR1B, LINC00473, ERAL1, VCL, SLFNL1, MCOLN1, TGFA, PRR14L, TOMM70, LINC00574, H2BC26, RPL21P44, MRS2, TTLL12, KCNK3, SPDL1, ATP9A,
STK11IP, SH2D3A, MAP3K13, RNF4, KL, IPO9, PCBD1, TMEM63C, BBS5, HACD2, SLC18A3, RAD54L, ETV4, RHEBL1, TFPT, CEP63, FHAD1, DLL4, KREMEN1, MT1F, TMEM100, RPL36A, HNF1A-AS1, RTL9, CMTM3,
MIR27A, ACY1, MFN1, LIPT1, ABCD2, CDC26, FBXO17, LAMA4, SPHK2, TRMT112, COL4A3, COA6, SCARNA7, MIR198, GATB, RFX6, MIR3193, C1orf115, EXTL1, CCDC134, BRIX1, SWT1, SMIM15, ADGRE5, ZFAND2B,
RRAGD, MELTF-AS1, LARS2, ZNF382, TBC1D5, MIR152, ANKRD63, H3-3B, CLHC1, MYG1, TMED1, SUPT7L, MOB1A, SLC27A2, ZNF510, PTPN7, CYP2J2, PIK3AP1, NUDT15, YIF1B, RITA1, HOXA6, IAH1, ACOX3, GRPEL2,
ANKRD45, EIF3D, LRRC14B, RGS9BP, ZNF626, PSTPIP2, MCRS1, XRCC2, SLC10A6, FIZ1, MAPK9, CASTOR1, SNORA47, RNGTT, APBA3, ZNF142, MYL5, SLC38A9, MPDZ, MIX23, MRPL4, SNAP47, GSTO1, TGFB1, LIME1,
KLHL2, GDF10, IRX3, SMOC1, CAMP, MYADM, CFTR, AKR7A3, CD320, RTN4IP1, TUBA8, FAM47E-STBD1, SLC37A2, HNRNPUL2-BSCL2, DAZAP2, NEURL1, PPP1R7, ZNF248, ERO1B, PRPF40B, CSMD1, IFT20, TBX2, NUDT16L1, VPS33B,
COL8A2, GPR39, PCNP, MGC2889, IKBKG, ZFYVE21, APEH, ARHGEF28, USP51, SELENOV, GLYATL2, CRACR2A, NFATC2, ZBTB21, TUFT1, GPD1, DIMT1, PER1, MIR2116, ADAMTS16, DOK7, ZNF223, SIRT5, SPA17, ADAP2,
MIR4736, DLX5, TENT5B, ZNF781, CYP24A1, MIR626, TNK1, SCARA5, CCBE1, ACSF3, NUBP2, THOC1, RRM2, PIH1D2, MIR1908, GUCY2D, PTGES, SYMPK, GPR3, NPM3, ZNF576, ZNF670, PTGES2, ALLC, PNPLA5,
FAM167A, EGFEM1P, RAE1, CLUL1, PALS2, GPRC5A, BOLA3, LOC646471, USP3, IDNK, ASB1, MAN2B2, DGKD, ERAP2, ZNF543, SLC30A6, ZNF841, HILPDA, HOMER3, PCDHGA11, EIF2S1, ADGRB1, HSPE1-MOB4, YIF1A, RPAP1,
SNHG1, TTC29, PCSK1, SNORD38A, TAAR6, TNC, ATG14, CTSA, PDLIM7, PIM2, PIGK, SYNC, GALNT6, CIT, SAAL1, COX6A2, NAA38, MYOM3, MTHFD1, ZNF335, SYVN1, ELMO1, GCAT, BATF2, RNF182,
BKGD, BNC2, DIRAS1, GNE, C1orf198, ALAD, GPRIN3, GTF3C6, HECTD1, DNAJC10, SAMD5, CNTN1, TEP1, FAM32A, SIKE1, H2BC17, RNLS, ZCCHC12, CPEB3, SLC67A2, SUSD4, DLX3, MAT2B, ZNF622, TNFSF13B,
GCDH, MIR1225, CDK14, RNASEH1, GPAT3, EFNB3, RMI2, H2BC11, CLSTN2, NPBWR1, ZNF219, C1QL1, PRSS30P, VWA5B2, SNX31, MEF2B, ZNF69, LYPD3, LOC653486, IFI44L, ALX4, RHOJ, CXCL5, EFTUD2, DYNLT2,
MAN2C1, RBM42, ZNF333, CHST8, SLC7A6OS, DHFR, CENPH, COA7, PXT1, CPZ, SCUBE2, TRIR, MT1E, RAB27A, SHISA2, DOCK6, LOC389705, TXNRD1, CEP192, NPY2R, STC2, DMC1, GRK4, MTPN, LOC440461,
GRAMD1A, GPR155, PKMYT1, CENPF, FABP7, EFNA4, ZSCAN31, COL6A5, CCN1, RBMS2, GPR61, SNRNP25, SOWAHB, MT1G, GALNT5, ANAPC4, GATA5, NOL11, MSH2, CDKN2B, FDXACB1, KCNIP4, NDUFAF3, METTL4, SLIRP-OT1,
AMDHD1, PALM2AKAP2, DNM3OS, IGHMBP2, UBB, PTPN6, PLEKHM2, ZNF77, CHTF8, ZHX1, MCHR2, NEFL, LOC286189, SPMIP4, KNL1, CEP44, RAB4B, SNIP1, SNORD95, NFXL1, AQP5, PSMB10, ZNF420, SLIRP, SP9,
PTPDC1, MPHOSPH10, MIS18BP1, ELOVL3, CTXN2, RBM7, DALRD3, USP47, TRAPPC11, LHFPL1, ZNF619, DDX11, SWI5, CA14, DPH5, TMEM272, ZNF793, NOL9, IGF2BP2, GAN, ZNF800, DNMT3A, ZNF804A, SMTNL2, GLO1,
RUVBL1, CSNK1D, SPACA9, TICAM2, SNORD110, CLMP, ZNF23, DCHS2, TXNRD2, ATP1A3, DBF4B, CIZ1, MAP1S, LRRC25, ZNF713, NIPAL1, SLC52A2, SRFBP1, ZNF174, CENPN, PP12613, ERCC4, DHX35, H4C8, LOC100128361,
PROK2, TMIE, ISY1-RAB43, TSEN2, CHURC1, PPIH, MTHFS, ZNF830, RFC3, IMPACT, ZNF833P, TSPAN11, ZSCAN16, CNR1, APLF, SCRG1, TNFRSF17, GABRB2, MIR4479, ZNF251, H3C4, COMMD9, TRMT44, AGPAT4-IT1, FOLR1,
ABCC3, ZMAT5, ACAN, TRAIP, U2AF2, GAD2, MRPS15, LOC100131347, NSUN5, FGF7, FERMT3, SNRPE, ARFGAP2, TEN1, GABRG2, RBL1, RDM1, ZNF653, NUP88, PDZD9, DNPH1, GCC2, GPN1, CRLS1, LOC374443,
CD38, WNT2, DUOX1, CLDN15, SCG3, LINC02817, ZBTB48, UBE2C, MOCS3, FGF14-IT1, LOC648987, MIR1180, BYSL, SYT5, RNF34, PQBP1, PRDM6, ICAM1, SMPDL3B, SUPT4H1, HJURP, FLJ45513, CCT6A2P, SREK1IP1, ANO5,
MAPK13, H3C3, IFT88, WDR33, MIR618, BRME1, LIMD2, B3GALNT1, EVX1, EPHA1, ZNF623, OSCP1, ASPRV1, CDK2, SNORA28, GPR173, DMRT2, INPP5E, RAET1G, WDR38, HSPA4L, EIF4ENIF1, GRIP1, TTC39B, ALG8,
FAM3A, C1orf35, SRP54, NKX2-4, CENPW, HAGH, PPP4R1, TWIST2, CHMP4A, CIMIP6, LOC100507557, RGS5, BRAP, ZNF670-ZNF695, MIR623, PODXL, ZPBP, PRMT9, DSCAM, ZNF181, LMOD1, IL10RB, HOXC8, VPS37C, CCDC136,
ETFDH, IFT38, HS6ST3, FAAP20, TFPI2, LOC100288181, PRORP, KLHL26, NEGR1, NUF2, VMA21, TTK, LRFN5, PPDPF, SPG11, TFAP2E, FAM163A, RIMS2, AP3B2, LTV1, DCTPP1, DUSP4, SHD, MMP14, ARHGAP4,
JCAD, DBX2, SARS2, IQGAP2, EEF1D, IFT57, C8orf48, SNORD26, FST, FNDC4, ARIH2OS, PLAAT4, HOXB13, BRCC3, MAPKAPK5-AS1, UQCR10, POLA2, GRAMD1B, PERP, UQCRC2, CFAP69, PLK5, NOC2L, CFAP299, CRIPT,
ST8SIA2, KIF18B, RAET1K, KLHDC7A, AIFM2, RNASEH2A, PNO1, VPS13C, TMEM70, MIR4700, LEPROTL1, SEMA3A, TMED3, ACAT2, BCCIP, PLEKHG5, ZNF410, DOK1, SRRM4, MIR4499, ADAMTS7, ADGRG6, SGO2, IDH3B, GARNL3,
HCK, CLCF1, NAA80, FCHSD1, MTHFSD, DEPDC1B, CCDC42, PDSS2, LAMTOR5, PDE3A, TWIST1, RAB3C, PHETA1, ZNF763, CYB5B, SYNGR4, CXCL2, RUNDC1, SLC6A2, LLGL2, ACAD10, ANXA9, SLC16A6, BET1L, PARM1,
ABCC8, NIF3L1, SNORA71D, AKAP10, SIL1, HES7, MAGI3, DRC2, G0S2, GXYLT1, SERPINB8, MPZL2, ITPKA, MCTP1, ZNF573, CIBAR1-DT, MCMDC2, LDAF1, LOC100499484, ZNF141, IL13, DNAJC24, NUMBL, RBM8A, LOXL4,
HSD3B7, ZNF334, ATP6V0A2, NHERF4, OPLAH, RPL36AL, MTREX, RECQL, SIM1, CNTN6, PPARGC1A, RFNG, PKIA, TRNT1, LONRF3, OGFOD1, RALYL, CLPTM1, ZNF214, SNORD45A, BDP1, ZNF529, HHIPL1, APEX2, LINC03122,
FABP3, THRA, SNORA71E, MRPL46, C1orf53, GPR6, ZNF600, SLC13A3, RNF126P1, CCDC14, EIF5B, ERVMER34-1, EMD, PWP1, HELQ, ZNF331, MIR497HG, SLC25A10, KCND2, ILDR2, PYROXD2, LOC151484, FANCG, RARRES1, OXNAD1,
POFUT4, NANOS1, CIART, TMEM267, MASTL, UBQLN4, ISM2, PTGER1, ADAMTSL1, FAM50B, TSHR, PDE4D, COMMD7, SUPT20H, LOC155060, INA, RHBDF1, HELLS, DMWD, ARHGEF26-AS1, MFF, ZAR1, AMER3, ADH5, XAF1,
MIR573, ZSWIM2, COPG2, IRGQ, MYT1, SLC7A10, TEDC2, PLAC9, NRXN1, OSTM1, SSR4, CLEC11A, POMP, FBXL22, ZNF629, CRYGN, PAK5, ARL15, RCHY1, SMCR5, SNORD32A, CENPS-CORT, DLX4, SLC34A2, PKD2L2,
MIR4785, MIR1227, RWDD4, GOLT1A, CFAP161, GDF5, LVRN, AHNAK, PHOX2B, SARM1, CFL1, SPAG8, RNF224, ZNF345, RIPPLY1, UBXN8, ZNF397, SBSPON, APOA5, PLEKHD1, QRSL1, RNPS1, INSM2, PARPBP, DUSP1,
CHGB, MYCNOS, EVX2, ZNF20, UACA, EPHA10, MPP3, HAND2-AS1, C1S, EAF2, TIMM17A, GOLM2, NPTX2, PEA15, FGF1, LINC01550, ALDH1A2, TMEM67, GINS2, GAL3ST4, NID1, RCN3, GPSM1, RAD54B, MIR301A,
GTSE1-DT, MACROD1, H2AC14, ATP7B, POP4, WDR4, ALG6, KIF20B, MKS1, VSNL1, MFSD2A, CCDC28B, GDPD5, ZMYM4, MIOS, TSACC, CDCA5, CEP135, NOPCHAP1, ZNF829, NPR2, PAFAH2, MED18, ETFRF1, PTER,
CIB4, EREG, C1QTNF2, RAD51, FBXW5, MIR4754, CALY, TTC22, MIR425, MTFR2, DYNLL1, ZNF559, TAPBPL, ABCA15P, MRI1, SLC35D3, EXTL2, PKP1, IGF2BP1, UBE2A, PODNL1, SLC25A39, LINC03033, SP140L, ECD,
LOC221122, CRYBG1, CETP, CLDN1, DACT1, DKFZP434A062, TMEM219, TRIM68, ATP1B2, TEX10, LPL, XPNPEP1, SNCB, CHCHD6, GINS3, ARRDC2, CD34, ZFP36, FUBP3, MRPL9, NWD2, USP18, ZNF530, LRRC23, MAP1LC3B2,
MCMBP, CNTNAP2, GPRIN2, GPR139, CHL1, CEP70, NBPF1, CCNE1, PURG, TBL1X, SEH1L, TMEM214, UBL4A, CCDC170, CFAP418, RASSF7, KREMEN2, ARFIP2, FBXL18, PHYH, IL12A, DUOXA1, FAAP100, MRGBP, DHDH,
LITAF, DPYSL3, GMDS, PPP2R3C, PHB2, SYNJ1, KCP, TEKT2, SCN3B, GFOD2, BRMS1, MTARC1, MIR17, BST2, TICRR, HPX, DNAJC27-AS1, ERLN, ASIC2, CMYA5, GLT8D1, PEX5L, PKHD1L1, BDKRB2, SNORD45B,
SCARNA6, LINC03042, CUL7, AMN, OBI1, NDUFC1, BLOC1S5, CENPA, ATP9B, MED19, NTNG2, RHPN1-AS1, TNNC1, VCPIP1, E2F5, PRR5-ARHGAP8, MIR3155A, SNORD58C, NEURL2, GET3, LOC148709, MSC, SSH2, KLK10, XRCC1,
TIMMDC1, WNT3, MAD2L1, MIR4281, TRPM3, TOX, CPED1, LHFPL3, MPI, CIDECP1, ABCA9, MNS1, SMOC2, ZDHHC4, NECTIN3-AS1, EXT2, VSTM2A, BIK, PRMT2IP, SNORD60, LOC493754, PSME3, BCAT2, GALNT15, MCOLN3,
SLC25A11, FUT9, GATC, ATP2C2, FAM201A, CACNG6, SAYSD1, CRYZ, ABRACL, KIF12, CEBPZ, LRRC41, SNORD25, TM7SF2, PPM1L, UBALD1, LIPT2, FIGNL1, HCG25, USH1G, COL13A1, PIGT, PARD6B, LOC284865, ECI1,
ITPRIPL1, PDP1, CALCB, GGT5, RARB, KRT83, KIAA1217, LDB2, SLC24A3, SEPSECS, HELZ2, PPP1R42, TTI2, TLR2, POPDC2, HTR7, UBR7, INPPL1, PIMREG, ACOT8, SFRP1, LPCAT4, NDUFAF2, RAB31, VPS45,
CARD19, LOC284798, ZNF790, SAP130, CCDC110, NEUROG3, KCNH7, EAF1, RCOR1, SLC35F2, DMAC2L, HOPX, LINC02909, SNORA6, ST7-AS1, ZBP1, REEP6, LOC100289650, TAF2, EEF1E1-BLOC1S5, ANKRD24, ZKSCAN2, MIR3196, CAV1, KCNT2,
ALX1, PGBD4, ACD, SPSB4, TSGA10, PRPSAP2, PIGB, MFAP1, ADGRF3, SHE, EPHA3, ETV5, IRF3, ZNRF2, LAMA5, ZNF606, HLCS, SMC4, AKAP7, RUSC2, MRPL21, APTX, NLRP14, PDE4B, VSIG10,
SCMH1, DUS2, ACRBP, SHISA8, MED20, ELAPOR1, COMMD10, CCDC80, MIR200C, H2BC12, CASP3, WASHC3, RABEPK, YBX2, TNFRSF11B, SLC2A11, CABLES2, OTOP2, LOC728392, ATP5MC1, RASL11B, SHCBP1, MPP4, DTX1, IFNLR1,
ATG2B, CFDP1, BCL2L12, PSMA2, ADAMTS9, SLC26A2, TFIP11, BRWD1-AS1, USP49, IKZF4, DPYSL2, FAS, FBXO3, ZNF846, ZMYND12, HIKESHI, VAV2, MARCHF1, TIGD5, EFCAB13, CWF19L2, EEF2, GRHL3, HTR1A, DUSP12,
FHIP1B, ORMDL1, CCDC86, TACO1, LOC643339, DPM1, PFN4, TGFB3, GHR, ARL6IP4, NOC4L, LOC728743, TMEM198B, PRKCG, COQ3, SCARF2, SRPRA, KDM6B, DHDDS, TTBK2, NPFFR2, SLC16A9, CENPBD1P, LHCGR, ZMYND10,
PIAS3, ZNF197, NHLRC2, TSFM, ZNF524, FXYD1, RFXANK, DUT, ZNF26, DPH3, ATP23, LEFTY1, HTR1E, TPX2, EDF1, MYH11, CCKBR, FAM241B, IFT25, FXYD5, MMS22L, TOMM22, DUS1L, CDCA7, IRF8,
TLR10, MYBL1, DRAM2, EIF4A3, AKR7A2P1, ZMAT2, HOOK2, DOCK3, RASD2, IRF5, MAD2L2, MT1DP, SLFN5, SEPTIN9, RSAD2, TMEM196, CYP4F3, ZNF222, SNORD105, PPL, SSR2, TINAGL1, HYKK, RFX5, HSD17B14,
ZNF808, CDR2L, NAAA, CTDP1, DCTN5, CHURC1-FNTB, METTL18, HEATR5A, TOX4, MVB12A, MIR4692, GPX1, NSD2, UVSSA, CLN6, SCN5A, C15orf40, PHB1, INMT, CSMD2, THUMPD2, CCDC50, ANKLE2, LOC100505715, GPR52,
ZNF431, EHF, ZNF747, HSD11B2, PRH1-PRR4, CCN3, COX19, NUDT6, H2BC13, RIIAD1, SLC6A3, QRFPR, TIGD2, TONSL, TMEM143, TESC, SENP7, SKA3, IL18BP, BLZF1, SLC35G2, RNF20, SERPINI1, UQCRQ, BICDL1,
ST3GAL6, ZSWIM8, LIPG, CEP15, TMEM38B, DOCK9, TMEM161B, WNT7B, CD300C, NSG1, DRAM1, TACSTD2, IFIT1, CACNB3, BBS1, BIRC5, ZNF791, IQCB1, DNAJC18, SNORA44, CEP162, TUFM, CDKN3, CPNE9, MOGAT1,
SHISAL2B, RPL22, CEP41, UBE4B, DTX3, TSSC4, CA5B, RTN2, EYA4, AJUBA, KCNA4, ELOC, PLCD4, MIR103A2, CENPE, IP6K3, SLC30A2, EMBP1, IL15, LOC100506474, PLCXD1, HES4, CHMP5, MYL6B, FRK,
CPLX1, PPCS, EME2, RBSN, ZSCAN32, ING4, PAK1IP1, MBTPS1, UTP15, GRHL2, NEUROG2, CYFIP1, CYP1B1, MIR4695, SOX14, PIGY, KCNH1, LRTM1, TBCC, RAD1, OCIAD2, ANAPC11, FAM181A-AS1, SRXN1, LOC158435,
MEX3B, TMEM50B, FAM89B, BCDIN3D, BFSP1, BCO1, CUX1, LRAT, RPAIN, ZNF816, ENTREP2, HS3ST1, ST6GALNAC5, MGAT2, SLC25A35, RIMKLA, FAHD1, TMEM278, DCAF17, RNF175, PRSS36, GEMIN6, CEP43, OLFML3, SNRPD2,
ITGB3, KCTD20, LOC100505622, KCNC4, MORN2, RGR, PHC2, LRRC59, CFAP144, FUZ, SH3BGRL3, RNF180, SLC9A3-OT1, ORC4, UCHL3, RASGRF1, SRSF12, ADAMTS8, ZNF112, CPNE7, GFPT1, ESRP2, SCML4, EEF1DP3, NSD3,
UTP4, CALHM6, RIN1, TEKT1, NUP133, UBN1, WRAP73, TEN1-CDK3, LINC00471, PLRG1, SHC4, TPPP3, TP53TG1, GADL1, ALDH1L1, ZNF568, TBC1D9, CYB561, NPFFR1, POLL, HES1, PVT1, C12orf42, MRPS16, VTI1A,
SYDE1, ZNF644, SMC6, ARL6, SPHK1, CYP4F24P, PRXL2C, B3GNT8, PCOLCE2, ITPR3, ARK2C, SPAG17, POP7, RGS8, ABCA7, ULBP1, RAB15, SYK, MIR4453HG, ANLN, RAB2B, UQCRC1, ZDHHC6, DMPK, RFTN1,
SYT15, LOC100506472, CACNB4, CHRDL2, SFR1, LOC100507250, CR2, PIGU, MIR4309, HDAC2, ALDH1A3, DNAAF10, ENGASE, CDCA4, ARHGDIA, FAM225A, SLC41A3, THNSL2, SNORA61, MYLK, WRN, LOC100288846, MIR1179, ZNF611, SUGP2,
TMEM192, THAP6, HIBADH, SNTG2, HS3ST2, PAQR5, PRPF4, CBX2, SLC15A1, GAL3ST1, SUPT3H, MRPL24, OSR2, P2RX5, SYT11, SMPD4, LOC100507140, LOC100129518, TXN2, NDUFV1, KCNE1, NMNAT1, PAQR9, ARL1, FRMD3,
COMTD1, CHRD, SUSD5, HDDC3, H2BC10, DNAJC17, SLC4A11, VWDE, MIR933, MOB4, TIFA, TREML2, STIP1, PCDH8, MT1X, COQ6, TNFAIP6, STIL, QNG1, MC4R, CENPO, CALB1, SLC9A2, TRAF7, SNORD27,
ENO4, DCTN6, FADS6, TUBB2A, ZFP69B, ATP2C1, SLC2A12, ADAMTS6, HPCAL4, PPIL3, UBE2D3, NDUFA2, LHX6, SVOP, EMX1, MKNK1, SNX32, ATP2A1, BLM, NQO1, NAV2-AS4, FAM120A2P, H3C7, SCP2, RYR2
